Organism: Homo sapiens
Source: Probes & Drugs

Targets (25):
- ABCB11 (ATP binding cassette subfamily B member 11): biochemical pActivity 5.07; cellular pActivity 5.07
- ABCG2 (ATP binding cassette subfamily G member 2 (JR blood group)): biochemical pActivity 4.46
- ACE (angiotensin I converting enzyme): biochemical pActivity 7.72
- ADRA1A (adrenoceptor alpha 1A): biochemical pActivity 5.46
- ADRA1B (adrenoceptor alpha 1B): biochemical pActivity 5.46
- ADRA1D (adrenoceptor alpha 1D): biochemical pActivity 5.46
- AGTR1 (angiotensin II receptor type 1): biochemical pActivity 7.92; cellular pActivity 7.4
- AGTR2 (angiotensin II receptor type 2): biochemical pActivity 7.54
- CNR1 (cannabinoid receptor 1): biochemical pActivity 8.92
- CYP2C9 (cytochrome P450 family 2 subfamily C member 9): cellular pActivity 5.54
- CYP3A4 (cytochrome P450 family 3 subfamily A member 4): biochemical pActivity 4.7
- EPOR (erythropoietin receptor): stimulator
- GP6 (glycoprotein VI platelet): biochemical pActivity 4.98
- HTR2C (5-hydroxytryptamine receptor 2C): biochemical pActivity 5.46
- OPRD1 (opioid receptor delta 1): biochemical pActivity 4.83
- PDE3A (phosphodiesterase 3A): biochemical pActivity 5.35
- PDE3B (phosphodiesterase 3B): biochemical pActivity 4.89
- PDE4A (phosphodiesterase 4A): biochemical pActivity 4.58
- PDE4B (phosphodiesterase 4B): biochemical pActivity 4.58
- PDE4C (phosphodiesterase 4C): biochemical pActivity 4.58
- PDE4D (phosphodiesterase 4D): biochemical pActivity 4.58
- PGR (progesterone receptor): biochemical pActivity 4.58
- SLCO1B1 (solute carrier organic anion transporter family member 1B1): cellular pActivity 6.67
- SLCO1B3 (solute carrier organic anion transporter family member 1B3): cellular pActivity 6.0
- TBXA2R (thromboxane A2 receptor): biochemical pActivity 4.7

Compound: LOSARTAN
